Relations of Homo sapiens NOCT in MSigDB transcription factor motif sets, through Pathway Commons

NOCT has its expression controlled by GATA1; GATA6.